microRNA set: MZF1
Species: Homo sapiens
Database: miEAA, miRTarBase mature

microRNAs (2):
hsa-miR-337-3p, hsa-miR-492
